Gene set: ARHGAP44
Species: Homo sapiens
Database: Enrichr library BioPlex 2017
Set type: proteins that physically interact with the named protein or belong to its complex
Resource: http://bioplex.hms.harvard.edu/

Genes (10):
WDTC1 ARHGAP17 CASP5 TRIP10 CD2AP SH3BP1 VPS26A SH3KBP1 FNBP1L PPP3CC
